GO0046010 positive regulation of circadian sleep wake cycle non rem sleep
Mus musculus, miEAA, miRWalk GO mature

microRNAs (2):
mmu-miR-19b-3p, mmu-miR-301b-3p
